Organism: Homo sapiens
Source: Enrichr library Rare Diseases GeneRIF ARCHS4 Predictions
Set type: genes associated with a disease
Resource: https://www.ncbi.nlm.nih.gov/gene/about-generif

Genes (200):
ABR, ACTN1, ACTN4, ACTR2, AKT1, ANAPC2, ANKRD52, ANXA11, ANXA6, AP5B1, APH1A, ARAP1, ARHGEF1, ARHGEF11, ARHGEF18, ARHGEF2, ARRB2, ATXN7L3, BCL9L, BLTP2, CAMTA2, CAPN1, CAPNS1, CAPZB, CHMP4B,
CHPF2, CHST15, CIC, CLCN7, CLPTM1, CMTR1, COTL1, CSK, CSNK1G2, CTDSP1, CYTH1, DCAF15, DENND4B, DGKZ, DNAJC5, DNM2, ECE1, EFHD2, EHBP1L1, ELF4, ELL, EML3, ERF, FAM120A, FBRS,
FLII, FLNA, FMNL1, FURIN, GAA, GAK, GANAB, GMIP, GNAI2, GNB1, GNB2, GRINA, GRK2, GRK6, GRN, HCK, HDAC7, HLA-A, HNRNPUL1, HTT, IGF2R, INF2, INPPL1, INTS1, ISY1-RAB43,
KDM2A, KDM5C, KHNYN, KLF13, KLF16, LAMP1, LASP1, LRP10, MAN2B1, MAP3K3, MAPKAPK2, MARK2, MED15, MGAT1, MGAT4B, MINK1, MOGS, MSN, MVP, MYH9, MYO9B, NACC1, NADK, NBEAL2, NCF2,
NCOR2, NDST1, NIBAN2, NOP9, NUCB1, OGFR, PACS1, PACSIN2, PBX2, PHRF1, PICALM, PIEZO1, PIK3R5, PIP5K1C, PLEKHM2, PLEKHO2, PLXNB2, PNPLA6, PPARD, PPM1M, PPP1R12C, PPP1R18, PPP1R9B, PPP3R1, PPP6R1,
PREX1, PRKACA, PRKCD, PRRC2A, PSAP, PXN, RAB1B, RAB35, RAB5C, RAPGEF1, RARA, RASA3, REXO1, RPS6KA1, RPS6KA4, RXRA, SART1, SBF1, SBNO2, SCAF1, SDF4, SEC61A1, SEPTIN9, SH3BP1, SH3BP5L,
SIRPA, SKI, SLC6A6, SMG5, STAT6, STK40, STRN4, STXBP2, SUN2, SUPT6H, SZRD1, TAGLN2, TAOK2, TATDN2, TBC1D2B, TBC1D9B, TCIRG1, TEP1, TFE3, TGFB1, TGOLN2, TLN1, TMBIM1, TMEM127, TMEM259,
TNFRSF1A, TNIP1, TPCN1, TPD52L2, TPM4, TRAPPC10, TRAPPC14, TRIM25, TYK2, U2AF2, UNC93B1, UPF1, USF2, USP19, VASP, WDR1, WDR81, WDTC1, XAB2, XPO6, ZDHHC5, ZDHHC7, ZNF710, ZNF865, ZYX

Gene set: Wiskott Aldrich syndrome
